# geldanamycin

Organism: Homo sapiens
Source: DSigDB
Evidence: PubChem bioassay activity

Targets (2):
- ATAD5 (ATPase family AAA domain containing 5): Potency 1.4068 uM; Potency 1.9872 uM; Potency 14.0684 uM
- GAPDH (glyceraldehyde-3-phosphate dehydrogenase)
